# IKZF1 (IKAROS family zinc finger 1)

Organism: Homo sapiens
Source: ChEA3 tissue library, liver
Content: genes co-expressed with the factor in samples of this tissue

Co-expressed genes (300):
INPP5D RCSD1 PTPN7 DOCK2 CYTIP CD53 PTPRC TRAF3IP3 RAC2 ARHGAP25 STK10 KLRD1 SLAMF6 RUNX3 RASSF5 LAX1 FCMR IL12RB2 TMC8 SASH3 GFI1 APOBEC3G IL16 NLRC3 FYN
LCP1 SH2D1B ITK S1PR4 TMIGD2 CCND3 RASAL3 DEF6 PTPN4 PRKCH KLRF1 PVRIG SYK PTPN22 PRKCQ PLCL2 NCR1 HSH2D SLA KLRK1 SYTL3 RP11-705C15.2 ARHGAP30 ACAP1 KIR2DL4
PTPRCAP GPR174 ITGB2 TRGC1 THEMIS2 TRBC1 TRGV7 PARP8 LAT2 ZFP36L2 CD247 YPEL1 CST7 INPP4A NCR3 CELF2 ALOX5AP CCL3 APBA2 TRBJ1-5 CD96 PIK3R5 AC013264.1 SEPTIN1 TXK
EMB GZMA ITGAL CORO1A MATK ITPRIPL1 NCKAP1L RASGRP1 FCRL6 TRGV10 PIM2 RP4-742C19.12 S1PR5 KLRG1 SH2D2A SNX20 FGD3 MYO1G FCRL3 RASSF1 IL2RB MCTP2 ARHGAP45 ADGRE5 DOCK8
LCK PTPN6 TRBJ2-1 PTGER4 EOMES GNG2 TBC1D10C SIPA1 GPR65 PIK3CD TOMM20P2 CD244 TIGIT CTSW RP11-23J18.1 TRGJP2 ABI3 RHOH TRBJ2-2 ARHGEF3 TRGV9 CCL4 GIMAP6 FGR PSTPIP1
IL18RAP IL2RG CD2 RP11-277P12.6 FSD1 DENND2D KIR3DP1 NKG7 HCLS1 PYHIN1 RP11-167N4.4 LINGO3 SLFN12L ADCY7 CYRIB ZDHHC20P1 RASA2 DUSP1 TRGV8 MYO1F PTGDR ARHGAP9 RP1-164L12.1 RP11-182I10.2 RAB39B
KLRB1 ZAP70 SAMD3 PTK2B AOAH TNFSF8 CXCR4 CD300A TOX PDE7A RP11-95M15.2 MLC1 KLRC1 STAT4 PIK3IP1 RP11-402J7.2 TRBJ2-4 PRKCB IKZF3 PRF1 ETS1 PARVG LPXN COLQ TRGC2
LCP2 GIMAP7 RP11-354B3.1 TRBJ2-3 HCST SLAMF7 TRGJP1 IPCEF1 TKTL1 JAKMIP1 CD160 PIK3CG CTC-432M15.3 TRDJ1 GZMOP CD38 TRBJ1-1 GZMM RP11-1094M14.7 TBX21 RNF166 GPR171 RP11-430L17.1 TRBJ2-7 ZBP1
KIR3DL2 KLRC4-KLRK1 SMAP2 UBASH3A GIMAP1-GIMAP5 MYLIP TRBJ1-4 ANXA2R TRBJ1-3 DUSP2 TAGAP ARHGAP15 STAT5A HOPX DOCK10 RPS6KA1 CARD11 LSP1 RP11-493E3.2 MAP4K1 AC004824.1 AC004824.2 GNPTAB STK17B GRK6
GNGT2 P2RX5 CXCR6 CMC1 RESF1 VAV3 TRBJ2-2P BIN2 CCDC69 TRGJP USP28 STK4 ARF6 LYN TRDC BTG1 NCOA1 SLC7A5P1 VAV1 GIMAP1 CORO7 IL10RA JAK1 GBP5 TRBC2
CDK5R1 ARHGEF6 P2RY8 FASLG FOS TRBJ1-6 SRSF7 HAVCR2 TSC22D3 CTD-2320J21.1 PTGER2 ST8SIA4 TRAPPC10 IFNL1 GZMB KLRC4 CD3E DOK2 SELPLG EFHD2 STIM2 MYBL1 H3-3B RP11-673E1.3 RCBTB2
PPP2R5C PLAC8 STK17A KRT73 RP11-1252D15.1 BCORP1 DTHD1 RP11-293A21.2 GZMH ARID5A RPA2 IL12RB1 KLRC2 FTH1P22 IL27RA CASP8 E2F3P1 STAP1 BET1P1 SCML4 RPL36P20 PPP1R16B KIR2DS1 PWWP2AP1 TRAV8-5
